Set: epiphyseal
Species: Homo sapiens
Database: Harmonizome dataset GeneRIF Biological Term Annotations
Set type: biological term
Association: gene-biological term associations from literature-supported statements describing functions of genes
Measurement: association by literature curation

Genes (9):
- COL2A1 (collagen type II alpha 1 chain)
- COL9A1 (collagen type IX alpha 1 chain)
- COL9A2 (collagen type IX alpha 2 chain)
- COL9A3 (collagen type IX alpha 3 chain)
- COMP (cartilage oligomeric matrix protein)
- KIF7 (kinesin family member 7)
- MATN3 (matrilin 3)
- SLC26A2 (solute carrier family 26 member 2)
- VEGFA (vascular endothelial growth factor A)
